Organism: Homo sapiens
Source: miEAA, GO Annotations indirect mature

microRNAs (187):
hsa-miR-4638-5p, hsa-miR-520b-3p, hsa-miR-3155b, hsa-miR-302c-3p, hsa-miR-8055, hsa-miR-4673, hsa-miR-371b-5p, hsa-miR-1304-3p, hsa-miR-6852-5p, hsa-miR-520g-3p, hsa-miR-548aq-3p, hsa-miR-6742-3p, hsa-miR-4753-5p, hsa-miR-6504-3p, hsa-miR-186-3p, hsa-miR-6858-3p, hsa-miR-562, hsa-miR-8064, hsa-miR-302b-3p, hsa-miR-4433a-3p, hsa-miR-642b-3p, hsa-miR-26b-5p, hsa-miR-6848-3p, hsa-miR-665, hsa-miR-520d-3p,
hsa-miR-513c-5p, hsa-miR-6740-5p, hsa-miR-372-5p, hsa-miR-526b-3p, hsa-miR-5011-5p, hsa-miR-1976, hsa-miR-106b-5p, hsa-miR-1251-5p, hsa-miR-1250-3p, hsa-miR-5582-3p, hsa-miR-335-3p, hsa-miR-575, hsa-miR-101-3p, hsa-miR-532-3p, hsa-miR-5587-5p, hsa-miR-498-5p, hsa-miR-4709-5p, hsa-miR-19a-5p, hsa-miR-892c-3p, hsa-miR-449a, hsa-miR-452-5p, hsa-miR-3680-3p, hsa-miR-4715-3p, hsa-miR-4328, hsa-miR-302a-3p,
hsa-miR-519d-3p, hsa-miR-148b-3p, hsa-miR-449b-5p, hsa-miR-4645-5p, hsa-miR-3646, hsa-miR-450b-5p, hsa-miR-7-5p, hsa-miR-616-5p, hsa-miR-545-5p, hsa-miR-2116-3p, hsa-miR-20b-5p, hsa-miR-548ae-3p, hsa-miR-5697, hsa-miR-34c-5p, hsa-miR-20a-5p, hsa-miR-373-3p, hsa-miR-640, hsa-miR-1208, hsa-miR-6814-5p, hsa-miR-619-5p, hsa-miR-153-5p, hsa-miR-516a-3p, hsa-miR-6849-3p, hsa-miR-93-5p, hsa-miR-19b-2-5p,
hsa-miR-557, hsa-miR-6727-3p, hsa-miR-520a-3p, hsa-miR-548ah-3p, hsa-miR-4676-3p, hsa-miR-520e-3p, hsa-miR-7162-5p, hsa-miR-512-3p, hsa-miR-373-5p, hsa-miR-4700-3p, hsa-miR-548aj-3p, hsa-miR-548au-3p, hsa-miR-6506-5p, hsa-miR-3166, hsa-miR-17-5p, hsa-miR-6798-3p, hsa-miR-7151-3p, hsa-miR-4284, hsa-miR-1281, hsa-miR-372-3p, hsa-miR-150-5p, hsa-miR-4298, hsa-miR-548c-3p, hsa-miR-3169, hsa-miR-510-3p,
hsa-miR-6783-3p, hsa-miR-4772-3p, hsa-miR-203a-3p, hsa-miR-507, hsa-miR-642a-3p, hsa-miR-421, hsa-miR-5089-5p, hsa-miR-4713-5p, hsa-miR-6778-3p, hsa-miR-124-3p, hsa-miR-1307-3p, hsa-miR-1343-3p, hsa-miR-3919, hsa-miR-758-3p, hsa-miR-6747-3p, hsa-miR-19b-1-5p, hsa-miR-548j-3p, hsa-miR-3613-3p, hsa-miR-2115-5p, hsa-miR-520h, hsa-miR-4742-3p, hsa-miR-582-5p, hsa-miR-484, hsa-miR-34a-5p, hsa-miR-6759-3p,
hsa-miR-371a-5p, hsa-miR-296-3p, hsa-miR-3675-3p, hsa-miR-1302, hsa-miR-939-3p, hsa-miR-144-3p, hsa-miR-1297, hsa-miR-3192-3p, hsa-miR-4662a-5p, hsa-miR-2052, hsa-miR-378a-5p, hsa-miR-4722-3p, hsa-miR-106a-5p, hsa-miR-516b-3p, hsa-miR-129-5p, hsa-miR-190a-3p, hsa-miR-6807-5p, hsa-miR-6511b-3p, hsa-miR-4676-5p, hsa-miR-4740-5p, hsa-miR-302d-3p, hsa-miR-433-5p, hsa-miR-6511a-3p, hsa-miR-6890-3p, hsa-miR-1247-3p,
hsa-miR-4465, hsa-miR-4762-3p, hsa-miR-517-5p, hsa-miR-302e, hsa-miR-6741-3p, hsa-miR-6857-3p, hsa-miR-1193, hsa-miR-1250-5p, hsa-miR-591, hsa-miR-376a-3p, hsa-miR-548x-3p, hsa-miR-610, hsa-miR-3151-3p, hsa-miR-2392, hsa-miR-4485-5p, hsa-miR-1237-3p, hsa-miR-4640-3p, hsa-miR-122-3p, hsa-miR-5589-5p, hsa-miR-4679, hsa-miR-133b, hsa-miR-6843-3p, hsa-miR-1264, hsa-miR-520c-3p, hsa-miR-4493,
hsa-miR-4433b-3p, hsa-miR-1277-5p, hsa-miR-3155a, hsa-miR-26a-5p, hsa-miR-514b-5p, hsa-miR-548am-3p, hsa-miR-4643, hsa-miR-216b-5p, hsa-miR-133a-3p, hsa-miR-8070, hsa-miR-335-5p, hsa-miR-4731-5p

microRNA set: axonemal dynein complex assembly (GO:0070286)
